Set: Regulator of chromosome condensation 1/beta-lactamase-inhibitor protein II
Species: Homo sapiens
Database: Harmonizome dataset InterPro Predicted Protein Domain Annotations
Link: https://www.ebi.ac.uk/interpro/entry/IPR009091
Set type: protein domain
Association: protein-protein domain associations by sequence similarity to domain signatures
Measurement: association by computational motif search

Genes (22):
ALS2 FBXO24 HERC1 HERC2 HERC3 HERC4 HERC5 HERC6 IBTK MYCBP2 NEK8 NEK9 RCBTB1 RCBTB2 RCC1 RCC1L RCC2 RCCD1 RPGR SERGEF TECPR2 UBR5
